Gene list: cdk8
Organism: Homo sapiens
Source: Harmonizome dataset GeneRIF Biological Term Annotations
Set type: biological term
Association: gene-biological term associations from literature-supported statements describing functions of genes
Measurement: association by literature curation
cyclin-dependent kinase 8. The protein encoded by this gene is a member of the cyclin-dependent protein kinase (CDK) family. CDK family members are highly similar to the gene products of Saccharomyces cerevisiae cdc28, and Schizosaccharomyces pombe cdc2, and are known to be important regulators of cell cycle progression. This kinase and its regulatory subunit cyclin C are components of the RNA polymerase II holoenzyme complex, which phosphorylates the carboxy-terminal domain (CTD) of the largest subunit of RNA polymerase II. This kinase has also been shown to regulate transcription by targeting the CDK7/cyclin H subunits of the general transcription initiation factor IIH (TFIIH), thus providing a link between the 'Mediator-like' protein complexes and the basal transcription machinery. [provided by RefSeq, Jul 2008] (NCBI Entrez Gene Database, 1024)

Genes (19):
BRD2 CCNC CDK19 CDK3 CDK8 CDK9 CTNNB1 E2F1 GLI3 H3-4 HIF1A KRAS MACROH2A1 MED12 MED13 RB1 SHH THRA TP53
